late embryonic arrest
Caenorhabditis elegans, WormBase phenotype annotations

Cessation of development during the final stages of embryogenesis. In C. elegans, this stage normally occurs 620-800 min after the first cleavage at 20C and is the stage after elongation.

Identifier: WBPhenotype:0000779
Parent terms: is a embryonic arrest
Child terms with annotated genes: three fold arrest (34); pretzel arrest (6); two fold arrest (48)

Genes whose perturbation gives this phenotype (77):
- tlf-1 (TATA box-binding protein-like 1): (RNAi) WBPaper00004352; (RNAi) WBPaper00004811
- prp-17 (Pre-mRNA-processing factor 17): (RNAi) WBPaper00004811
- taf-5 (Transcription initiation factor TFIID subunit 5): (RNAi) WBPaper00004811
- ptr-2 (SSD domain-containing protein): (RNAi) WBPaper00004811
- taf-1 (Bromo domain-containing protein;Transcription initiation factor TFIID subunit 1): (RNAi) WBPaper00004811
- med-2 (GATA-type domain-containing protein): (RNAi) WBPaper00004636
- zen-4 (Kinesin-like protein): (allele) WBPaper00024189
- ints-8 (INTegrator complex Subunit homolog): (RNAi) WBPaper00004811
- prp-31 (U4/U6 small nuclear ribonucleoprotein Prp31): (RNAi) WBPaper00004811
- hut-1 (UAA transporter): (RNAi) WBPaper00028549
- rbpl-1 (E3 ubiquitin-protein ligase RBBP6): (RNAi) WBPaper00004811
- sqv-2 (Beta-1,3-galactosyltransferase sqv-2): (allele) WBPaper00003405
- sys-1 (Beta-catenin homolog sys-1): (RNAi) WBPaper00004811
- crn-1 (Flap endonuclease 1): (RNAi) WBPaper00004811
- F31C3.6 (Shavenoid isoform B-like N-terminal domain-containing protein): (RNAi) WBPaper00004811
- skr-10 (Skp1-related protein): (RNAi) WBPaper00005129
- syf-1 (Pre-mRNA-splicing factor SYF1): (RNAi) WBPaper00004811
- ego-5: (allele) WB:WBVar00094612
- apg-1 (AP-1 complex subunit gamma): (RNAi) WBPaper00004811
- mag-1 (Protein mago nashi homolog): (RNAi) WBPaper00004811
- mek-2 (Dual specificity mitogen-activated protein kinase kinase mek-2): (RNAi) WBPaper00004811
- pid-3 (Protein pid-3): (RNAi) WBPaper00004811
- bli-4 (Endoprotease bli-4): (allele) WB:WBVar00146402; (allele) WB:WBVar00146468; (allele) WB:WBVar00146499; 1 more
- teg-4 (Splicing factor 3B subunit 3): (RNAi) WBPaper00004811
- psf-2 (putative DNA replication complex GINS protein PSF2): (RNAi) WBPaper00004811
- rfl-1 (NEDD8-activating enzyme E1 catalytic subunit): (allele) WBPaper00033469
- rpb-3 (DNA-directed RNA polymerase RpoA/D/Rpb3-type domain-containing protein): (RNAi) WBPaper00004811
- pop-1 (Protein pop-1): (RNAi) WBPaper00004811
- skr-9 (Skp1-related protein): (RNAi) WBPaper00005129
- med-1 (GATA-type domain-containing protein): (RNAi) WBPaper00004636
- htz-1 (Histone H2A.V): (RNAi) WBPaper00028549
- vab-10 (Calponin-homology (CH) domain-containing protein;GAR domain-containing protein;Microtubule-actin cross-linking factor 1;Nesprin-1;Spectrin beta chain): (RNAi) WBPaper00004811
- mfap-1 (Microfibrillar-associated protein 1): (RNAi) WBPaper00004811
- sqv-3 (Xylosylprotein 4-beta-galactosyltransferase): (allele) WBPaper00003405
- skr-1 (Skp1-related protein): (RNAi) WBPaper00004811
- skr-7 (Skp1-related protein): (RNAi) WBPaper00005129
- cir-1 (CBF1-interacting co-repressor CIR N-terminal domain-containing protein): (RNAi) WBPaper00004811
- hlh-2 (Helix-loop-helix protein hlh-2): (RNAi) WBPaper00004811
- srz-4 (Serpentine Receptor, class Z): (RNAi) WBPaper00004811
- K11D9.5 (ncRNA): (RNAi) WBPaper00004979
- hmp-2 (Armadillo/beta-catenin-like repeat protein;Beta-catenin-like protein hmp-2): (RNAi) WBPaper00004811
- imb-3 (Importin N-terminal domain-containing protein): (RNAi) WBPaper00004811
- smo-1 (Small ubiquitin-related modifier): (RNAi) WBPaper00004811
- cdt-1 (CDT1 Geminin-binding domain-containing protein): (RNAi) WBPaper00004811
- Y111B2A.35 (ncRNA): (RNAi) WBPaper00028549
- let-49 (Mediator of RNA polymerase II transcription subunit 7): (RNAi) WBPaper00004811
- ssl-1 (Helicase ssl-1): (RNAi) WBPaper00028549
- ints-1 (Integrator complex subunit 1 RPB2-binding domain-containing protein): (RNAi) WBPaper00004811
- let-502 (Rho-associated protein kinase let-502): (RNAi) WBPaper00004811
- F33D11.10 (RNA helicase): (RNAi) WBPaper00004811
- skr-8 (Skp1-related protein): (RNAi) WBPaper00005129
- fzr-1 (Fizzy-related protein homolog): (RNAi) WBPaper00005137
- cdc-5L (Cell division cycle 5-like protein): (RNAi) WBPaper00004811
- rba-1 (putative histone-binding protein rba-1): (RNAi) WBPaper00004811
- let-526 (ARID domain-containing protein): (RNAi) WBPaper00004811
- lsy-22 (STI1 domain-containing protein): (RNAi) WBPaper00004811
- abtm-1 (ABC transmembrane type-1 domain-containing protein;Iron-sulfur clusters transporter ABCB7, mitochondrial): (RNAi) WBPaper00038292
- ints-4 (Integrator complex subunit 4/Protein SIEL C-terminal Ig-like domain-containing protein): (RNAi) WBPaper00004811
- sqv-7 (UDP-sugar transporter sqv-7): (allele) WBPaper00003405
- mex-3 (Growth-regulating factor;K Homology domain-containing protein): (RNAi) WBPaper00004811
- rpb-7 (DNA-directed RNA polymerase II subunit RPB7): (RNAi) WBPaper00004811
- C36B1.14 (Cysteine-rich PDZ-binding protein): (RNAi) WBPaper00004811
- let-504 (NF-kappa-B-activating protein C-terminal domain-containing protein): (RNAi) WBPaper00004811
- psf-3 (DNA replication complex GINS protein PSF3): (RNAi) WBPaper00004811
- rib-2 (Exostosin-like-3 homolog): (allele) WB:WBVar00249740
- pst-1 (Adenosine 3'-phospho 5'-phosphosulfate transporter 1): (allele) WBPaper00035477
- sqv-8 (Galactosylgalactosylxylosylprotein 3-beta-glucuronosyltransferase sqv-8): (allele) WBPaper00003405
- hmg-3 (FACT complex subunit ssrp1-B): (RNAi) WBPaper00004811
- cdk-9 (putative cyclin-dependent kinase 9): (RNAi) WBPaper00004811
- sca-1 (Calcium-transporting ATPase): (RNAi) WBPaper00004979
- glp-1 (glp-1/Notch intracellular domain): (allele) WB:WBVar00144541
- spt-16 (FACT complex subunit spt-16): (RNAi) WBPaper00004811
- Y111B2A.36 (ncRNA): (RNAi) WBPaper00028549
- bub-1 (Mitotic checkpoint serine/threonine-protein kinase bub-1): (RNAi) WBPaper00033465
- mog-7 (GCF C-terminal domain-containing protein): (RNAi) WBPaper00004811
- prp-4 (Pre-mRNA processing factor 4 (PRP4)-like domain-containing protein): (RNAi) WBPaper00004811
- ekl-4 (DNA methyltransferase 1-associated protein 1): (RNAi) WBPaper00004811

Further genes annotated to more specific terms (72):
- 21ur-12336 (ncRNA)
- 21ur-14503 (ncRNA)
- 21ur-2256 (ncRNA)
- 21ur-2705 (ncRNA)
- 21ur-6217 (ncRNA)
- 21ur-6759 (ncRNA)
- 21ur-7052 (ncRNA)
- 21ur-9109 (ncRNA)
- aph-1 (Gamma-secretase subunit aph-1)
- apl-1 (Amyloid-beta-like protein)
- aps-1 (AP complex subunit sigma)
- arx-3 (Actin-related protein 2/3 complex subunit)
- C28A5.t2 (tRNA-Arg)
- ceh-43 (Homeobox domain-containing protein;Homeobox protein ceh-43)
- cpna-1 (Copine family protein 1)
- ddb-1 (DNA damage-binding protein 1)
- deb-1 (Vinculin)
- deg-1 (Degenerin deg-1)
- die-1 (C2H2-type domain-containing protein)
- dlg-1 (Disks large homolog 1)
- dsh-2 (DiSHevelled related)
- egl-18 (Putative transcription factor egl-18)
- egl-19 (Voltage-dependent L-type calcium channel subunit alpha)
- emb-15
- emb-24
- emb-9 (Collagen alpha-1(IV) chain)
- eps-8 (SAM domain-containing protein;SH3 domain-containing protein)
- etr-1 (RRM domain-containing protein)
- F10C1.15 (ncRNA)
- gapr-1 (Rho-GAP domain-containing protein)
- gex-2 (Cytoplasmic FMR1-interacting protein homolog)
- grh-1 (GRHL1/CP2 C-terminal domain-containing protein;Grainyhead-like protein 1 homolog;Grh/CP2 DB domain-containing protein)
- hlh-1 (Myoblast determination protein 1 homolog)
- hnd-1 (Hand transcription factor 1)
- ifb-1 (Intermediate filament protein ifb-1)
- let-19 (Mediator of RNA polymerase II transcription subunit 13)
- let-381 (Forkhead box protein F)
- let-4 (Leucine-rich repeat-containing protein let-4)
- let-413 (PDZ domain-containing protein;Protein Scribble homolog let-413)
- let-805 (Fibronectin type-III domain-containing protein;SHOCT domain-containing protein)
- lev-11 (Levamisole resistant protein 11;Tropomyosin;Tropomyosin isoforms a/b/d/f;Tropomyosin isoforms c/e)
- mec-8 (RRM domain-containing protein)
- mes-1 (Protein mes-1)
- myo-3 (Myosin-3)
- nhr-60 (Nuclear hormone receptor family member nhr-60)
- noah-1 (uncharacterized protein)
- pat-10 (EF-hand domain-containing protein)
- pat-11
- pat-12 (Protein pat-12)
- pat-2 (Integrin alpha pat-2)
- pat-3 (Integrin beta pat-3)
- pat-4 (Integrin-linked protein kinase homolog pat-4)
- pat-6 (Paralyzed arrest at two-fold protein 6)
- pat-9 (C2H2-type domain-containing protein;Zinc finger protein pat-9)
- pha-1 (F-box domain-containing protein;FTH domain-containing protein)
- pha-4 (Defective pharyngeal development protein 4)
- pxn-2 (Peroxidasin homolog pxn-2)
- rhr-1 (Ammonium transporter AmtB-like domain-containing protein)
- rsp-3 (putative splicing factor, arginine/serine-rich 3)
- rtfo-1 (RNA polymerase-associated protein RTF1 homolog)
- sem-4 (Spalt-like protein sem-4)
- tln-1 (FERM domain-containing protein;I/LWEQ domain-containing protein;Talin central domain-containing protein)
- ttr-6 (Transthyretin-like family protein)
- unc-112 (Protein unc-112)
- unc-120 (Serum response factor homolog)
- unc-45 (UNC-45/Cro1/She4 central domain-containing protein)
- unc-52 (Basement membrane proteoglycan;Basement membrane-specific heparan sulfate proteoglycan core protein;Ig-like domain-containing protein)
- unc-94 (Tropomodulin)
- unc-97 (LIM domain-containing protein unc-97)
- vab-19 (ANK_REP_REGION domain-containing protein)
- wrm-1 (Armadillo repeat-containing protein wrm-1)
- Y57G11C.t1 (tRNA-His)
